Organism: Mus musculus
Source: Mouse Genome Informatics, Mammalian Phenotype annotations of single-gene genotypes

Genes whose perturbation gives this phenotype (8):
- Alx4 (aristaless-like homeobox 4): Alx4<m1Btlr>/Alx4<m1Btlr>
- Baz1b (bromodomain adjacent to zinc finger domain, 1B): Baz1b<MommeD10>/Baz1b<MommeD10> PMID:19099580
- crf10: crf10/crf10 PMID:12955145
- crf12: crf12/crf12 PMID:12955145
- Hcfc1 (host cell factor C1): Hcfc1<em1Poche>/Y PMID:35013307
- Nipbl (NIPBL cohesin loading factor): Nipbl<Gt(RRS564)Byg>/Nipbl<+> PMID:19763162
- Pfas (phosphoribosylformylglycinamidine synthase (FGAR amidotransferase)): Pfas<Sofa>/Pfas<+> PMID:26234751
- Vps54 (VPS54 GARP complex subunit): Vps54<wr>/Vps54<wr> PMID:7416238

Phenotype: upturned snout
muzzle has a curve or tilt such that the tip points upwards
Identifier: MP:0006411
Parent terms: is a abnormal snout morphology
